GO term: D-glucuronate transmembrane transport
Species: Canis lupus familiaris
Database: Gene Ontology annotations
Description: The process in which D-glucuronate, the D-enantiomer of glucuronate, is transported across a lipid bilayer, from one side of a membrane to the other.
Identifier: GO:0042874
Parent terms: is a glucuronate transmembrane transport
Aspect: biological process
Evidence codes: IEA electronic annotation

Genes annotated directly (1):
- SLC17A5 (solute carrier family 17 member 5): involved in, IEA
